# pancreatic ductal adenocarcinoma

Organism: Saccharomyces cerevisiae S288C
Source: Alliance of Genome Resources disease annotations
Evidence codes: IEA electronic annotation; ISS sequence or structural similarity

A pancreatic adenocarcinoma that derives from pancreatic duct cells.

Associated genes (18):
- AAD10 (putative aryl-alcohol dehydrogenase): marker via orthology, IEA based on AKR7A2 (Hsa)
- AAD14 (putative aryl-alcohol dehydrogenase): marker via orthology, IEA based on AKR7A2 (Hsa)
- AAD3 (putative aryl-alcohol dehydrogenase): marker via orthology, IEA based on AKR7A2 (Hsa)
- AAD4 (putative aryl-alcohol dehydrogenase): marker via orthology, IEA based on AKR7A2 (Hsa)
- AAT2 (aspartate transaminase AAT2): implicated via orthology, IEA based on GOT1 (Hsa)
- CAK1 (cyclin-dependent protein kinase-activating kinase CAK1): marker via orthology, IEA based on CDK4 (Hsa)
- HYP2 (translation elongation factor eIF-5A): implicated, ISS based on EIF5A (Hsa) PMID:38229033
- PRY1 (sterol-binding protein): marker via orthology, IEA based on GLIPR2 (Hsa)
- PRY2 (sterol-binding protein): marker via orthology, IEA based on GLIPR2 (Hsa)
- PTP1 (tyrosine protein phosphatase PTP1): marker via orthology, IEA based on PTPRM (Hsa)
- PTP3 (tyrosine protein phosphatase PTP3): marker via orthology, IEA based on PTPRM (Hsa)
- RAS1 (Ras family GTPase RAS1): implicated via orthology, IEA based on Ras85D (Dme)
- RAS2 (Ras family GTPase RAS2): implicated via orthology, IEA based on Ras85D (Dme)
- SPO14 (phospholipase D): marker via orthology, IEA based on PLD1 (Hsa)
- SSA1 (Hsp70 family ATPase SSA1): marker via orthology, IEA based on HSPA8 (Hsa)
- SSA2 (Hsp70 family chaperone SSA2): marker via orthology, IEA based on HSPA8 (Hsa)
- SSA3 (Hsp70 family ATPase SSA3): marker via orthology, IEA based on HSPA8 (Hsa)
- SSA4 (Hsp70 family chaperone SSA4): marker via orthology, IEA based on HSPA8 (Hsa)

Identifier: DOID:3498
Synonyms: ductal adenocarcinoma of the pancreas; pancreatic tubular adenocarcinoma; PDAC
Parent terms: is a pancreatic ductal carcinoma; is a pancreatic adenocarcinoma
